Organism: Rattus norvegicus
Source: Rat Genome Database, Mammalian Phenotype annotations

Genes whose perturbation gives this phenotype (1):
- Gja8 (gap junction protein, alpha 8): PMID:27871290

Phenotype: decreased circulating glutathione reductase level
reduction in the amount of the enzyme that catalyzes the oxidation of glutathione to glutathione disulfide in the presence of NADP+ in the blood, plasma, or serum
Identifier: MP:0014891
Synonyms: decreased circulating glutathione-disulfide reductase level; decreased circulating GR level; decreased circulating GSR level; reduced circulating glutathione reductase level
Parent terms: is a decreased glutathione reductase level; is a abnormal circulating glutathione reductase level
